THAP12 (THAP domain containing 12)
Homo sapiens, ChEA3 tissue library, adipose

Content: genes co-expressed with the factor in samples of this tissue

Co-expressed genes (300):
CREBL2, CMPK1, PLEKHF2, UBA2, SLU7, BNIP2, FBXL3, FBXO3, RABL3, RYK, ZBTB14, C11orf58, TMEM167B, CEBPG, TSN, CEP57, SNX5, PHF10, SETD3, ZNF25, SACM1L, LRRCC1, EMC2, METTL14, RNF146,
CSDE1, MEAF6, TRMT13, USPL1, AP1S2, PPP2R5C, ZDHHC17, CEP120, ZMYND11, MFSD8, LMBRD1, SELENOP, CHMP3, RHOQ, RBM3, PCNP, CRBN, HNMT, AIDA, CAPZA2, TAF9B, GABPA, EIF4E3, HBP1, ENPP4,
TMEM50B, USP12, PNRC2, ZFAND1, CASD1, PSMC6, PCMTD1, URI1, TTF1, GPBP1, FAM107B, ANKRD49, TBC1D15, HMGB1, CLDND1, DDHD2, PLPBP, UBL3, NUP54, RNF13, SAP30L, OXR1, RNF141, SERINC1, TTC33,
MORF4L1, BCAP29, SRP9, STX7, ZRANB2, SLC66A3, TTC32, FBXO4, CCDC50, CD46, ARLN, KAT2B, ZNF204P, IQCB1, FAR1, ZNF24, PCMTD2, POLI, SMARCE1, CCDC82, KRCC1, UFL1, GPR160, NEK7, ANAPC4,
TDP2, CCDC121, NXT2, WBP4, NR1D2, ZBTB33, TMEM168, CDV3, LPAR6, RPL22, DDX1, ADGRL4, NR2C1, SKAP2, IFNGR1, USP1, SYPL1, HSD17B11, REEP5, CHURC1, DCUN1D4, CHMP2B, PPP6C, CGGBP1, DYNC1LI2,
FEZ2, FYTTD1, ANXA1, UGP2, RMDN1, IKZF5, VAMP4, ST13, ANXA7, SGCB, SEPSECS, AFTPH, HMGN4, LAMTOR3, AKAP7, ZNF449, TIA1, MARCHF7, ACTR6, DORIP1, GIMAP2, ARHGAP19, CTSO, SBDS, PPP2R3C,
FANCL, RP11-673C5.1, FHIP2A, NDFIP1, CAT, CD164, VAMP3, XPA, TRAPPC6B, RNF139, TMEM126B, CNOT8, ACBD5, CLIC2, ANAPC16, KBTBD3, NHLRC3, FGL2, SEPTIN10, SSB, SEC62, DDX59, H2AZ2, FCHO2, RNF19A,
ADH5, RPL7, TENT2, VPS29, SREK1IP1, PPM1A, LRRC40, UBXN4, N4BP2L1, DHX40, DYNLT3, IGIP, RAP1B, RPP30, PRKAR1A, PLSCR4, CERT1, ODR4, FAM204A, SLC35A1, SRSF8, CAV1, ZBTB26, TOMM20, GLOD4,
ITGB1BP1, PPP4R3B, MTURN, MIMS2, ATG14, NFYB, ARGLU1, DNAJC8, PPP1CC, MED7, KATNBL1, EAPP, ECM2, TSLIG3B, LBR, FRA10AC1, RFXAP, NMI, LRRC70, ATG4C, ZBTB1, ZMAT1, TMBIM4, ERCC5, SENP6,
EIF5, SMNDC1, ABCA11P, NUDT21, PJA2, ARL14EP, POLR3F, NUDT12, CAB39, AGTPBP1, ANKRD46, SCP2, RNF138, TM9SF3, ITM2A, GIPC2, VTI1B, ADAM22, IFNAR1, TSPAN12, WWP1, ZNF84, BMI1, SEPTIN2, KMT5B,
AC069282.6, RWDD3, TUBE1, EEF1AKMT2, EXOC5, BORCS7, PTGES3, CALM2, ZNF181, SRSF11, STX12, OSBPL9, LRRIQ3, LEPROT, SNRNP48, SHLD2, CCNT2, CPSF6, GMFG, IL13RA1, MSL3, NDUFA5, FOXN2, CGRRF1, NAB1,
EBAG9, METTL18, SMIM30, PPWD1, SLC25A36, EOGT, CCNG2, OSTM1, CLEC2B, THUMPD1, C1GALT1C1L, KBTBD2, ATP6V1C1, CALM1, RBM26, CCDC25, ATF2, CCDC39, EFCAB14, ZNF441, NBN, MDFIC, GIMAP7, ZNF350, KTN1
